response to oxygen-glucose deprivation (GO:0090649)
Mus musculus, miEAA, GO Annotations indirect mature

microRNAs (4):
- mmu-miR-543-3p
- mmu-miR-135b-5p
- mmu-miR-335-3p
- mmu-miR-135a-5p
